microRNA set: WBSCR27
Species: Homo sapiens
Database: miEAA, NPInter mature

microRNAs (1):
- hsa-miR-217-5p
